# IL-7

Organism: Mus musculus
Source: NetPath, Enrichment Map gene sets
Note: members projected from human orthologs

Genes (25):
Irs1, Stat3, Stat1, Il7r, Foxo1, Stat5b, Il2rg, Jak3, Map2k2, Foxo3, Map2k1, Fyn, Cblb, Shc1, Mapk1, Gsk3a, Gsk3b, Stam, Il7, Pik3r1, Irs2, Akt1, Bad, Stat5a, Mapk3
